PMC7181746-41467 2020 15886 MOESM8 ESM.xlsx-Patient 6 CCF-Affected Genes PITX1
Homo sapiens, Enrichr library Rummagene transcription factors

Study: PMC7181746
Set type: gene sets mined from supplementary tables of open-access papers
Resource: https://rummagene.com/

Genes (221):
ABCA2, ABCA6, ADAMTS2, ADAMTS8, ADCY1, ADGRB1, ADGRG7, ALK, ALLC, ALOX5, ANO5, APBA2, AQP11, ARFGEF1, ARMC3, ASB17, ATP13A5, ATP6V1B1, ATP8B4, ATP9B, BAZ1A, BBOX1, BCL7A, BRD9, CA5A,
CABP4, CASKIN1, CCDC15, CCNE1, CD22, CEACAM1, CEACAM20, CEACAM5, CEACAM6, CEACAM7, CGN, CHMP6, CLASP2, COL11A1, COL15A1, COL4A2, CPEB1, CPXM2, CRACD, CRMP1, CRTAC1, CYP3A43, CYP3A5, DACH1, DBR1,
DIP2B, DLGAP4, DMBX1, DNAH11, DNAH14, DNAH7, DNAJC5, DPP6, DPYS, DSC1, DSCAML1, DST, DYNC2H1, EPHA7, ERBB3, ERICH3, ERO1B, FAM184A, FAN1, FAT4, FBLN7, FBN2, FCRL6, FLI1, FMO1,
FNIP2, FRMD4A, FRMPD1, GAD2, GCM2, GIMAP8, GON4L, GOSR2, GPAM, GPC5, GUCY1A2, HCK, HCN3, HGF, HHLA1, HYDIN, INTS3, IPO8, IQUB, ITIH2, JAG2, JAKMIP1, JAKMIP3, KCNAB2, KCNQ2,
KIF26A, KIF6, KMO, KMT2A, KRABD3, KRAS, LAMC3, LHX6, LIN28A, LRP1, LRP5, LRRIQ3, MAK, MAPK8IP1, MASP2, MCMDC2, MMP2, MPPED2, MTBP, MTSS1, MUC16, MYF6, MYO15A, NALF1, NBEAL1,
NCAPG2, NDST4, NFASC, NLRP14, NNMT, NOXRED1, NR2C1, NR2E1, NRG3, NRXN1, NSL1, NUBP1, NUDCD1, OBSCN, OR13C8, OSBPL3, OTOF, PANX1, PAPPA, PDE4DIP, PDGFD, PKHD1, PLOD2, POC1B, POGZ,
POLE2, PPP1R12C, PPP1R17, PREX2, PRRC2B, PSG1, PSG3, PSG4, PSG6, PSG7, PSG8, PSG9, PSMD5, PTPN12, PXDN, RABEPK, RAF1, RYR3, SCFD1, SCN1A, SCN3A, SH2D5, SH3TC1, SHANK2, SHC2,
SLC22A15, SLC35A3, SLC38A4, SLC4A3, SLC6A3, SLIT3, SMAD4, SOX14, SPARC, SRARP, STARD5, STAT1, STK11IP, STK3, STON2, SYK, SYN3, TAF1B, TAF4, TAFA5, TAMALIN, TBX2, TCEA3, TECRL, TECTA,
TERB2, TG, TLE4, TLE6, TLN1, TLR5, TMEM151A, TNFAIP2, TOR1AIP2, TRRAP, TTN, TUBD1, UNC5D, USH2A, USP48, USP53, VEZT, YY1AP1, ZFHX3, ZNF121, ZNF444
